Organism: Schizosaccharomyces pombe
Source: Gene Ontology annotations
Aspect: cellular component
Evidence codes: IDA direct assay

Genes annotated directly (2):
- klp2: is active in, IDA PMID:24039245
- alp7 (kinetochore-associated protein Alp7): is active in, IDA (existence overlaps mitotic interphase) PMID:16481403

Further genes annotated to more specific terms (1):
peg1

GO term: microtubule minus-end
The end of a microtubule that does not preferentially grow (polymerize).
Identifier: GO:0036449
Synonyms: microtubule minus end
Parent terms: is a microtubule end
Child terms with annotated genes: cytoplasmic microtubule minus-end (1)
